ZBED6 (zinc finger BED-type containing 6)
Homo sapiens, ChEA3 tissue library, innate immunity

Content: genes co-expressed with the factor in samples of this tissue

Co-expressed genes (300):
ATF7, SETDB1, RAD17P2, CYP4A22, RP4-682C21.2, KRIT1, OR7A19P, RP11-277I20.3, AC016549.1, RP11-117N2.2, PTTG1P1, FNDC9, RP11-835E18.4, RP11-144C15.1, RP3-465N24.5, RP11-277I20.2, MDM4, HNRNPCP7, FCF1P1, RP11-343C2.7, RP11-325L12.5, AC013399.3, RP11-100G15.12, HMGN1P35, ALB,
RP11-301G19.2, BNIP3P8, DDX18P1, RP11-91P24.3, KATNBL1P3, RP4-809F18.1, RP11-373N22.4, RP11-288C17.1, SSX2, AC011431.1, AC130709.1, PRSS29P, RP11-257K9.8, NPM1P11, AK4P2, OR7E59P, ZNF560, RP4-631H13.6, SMG1, CHST4, ABCA11P, ETF1P2, ZNF699, LYPD8, RAB40A,
TEX13C, NOXRED1, VPS13B, AFP, SRSF9P1, EEF1DP4, SSH2, PPP1R12B, ATM, PHB1P3, RPL12P44, MYCBP2, ARMC10P1, NUP133, BRD3, CCDC196, RP11-74C1.2, MYLK4, SAXO6, UBR2, SERBP1P3, STMN1P1, ZNF239, AC233755.1, NVL,
ZNF280C, OPN1SW, CALM2P2, SAMD15, RPS15AP1, JMJD1C, PCDHGA3, GCFC2, USP48, KMT2C, HELZ, ADAMTS5, PLEKHB1, CEP152, SMYD4, SEMA4F, ANKRD23, RP11-451F14.1, COPA, CSRP3, ACAP1, AC079199.2, RP11-823P9.3, SCB-64M4.1, PHB1P9,
LYST, BMP3, RESF1, ANKRD36C, SHPRH, BIRC6, CEP192, OLFML1, DNAI7, GDF5-AS1, CHCHD3P3, SSX2B, RP11-760D2.13, BICRAL, FAM78B, PRDM10, PIKFYVE, ALOX12P1, SHLD2P3, RP11-29O13.1, RLIM, MYSM1, MTR, TIGD1, RP11-226E21.4,
ABCA10, IRAG2, RIC1, EDEM3, HMBOX1, KLF17, UBE4A, USP34, GSTM2, RFX5, RPS4XP2, FDFT1, CTC1, CLUHP3, PHC3, PCDHAC2, CSTL1, CIBAR2, USP32, CEP350, OR8S1, THAP6, ARFGEF1, DIS3, MYO9A,
PDS5A, GOLGA2P11, INKA1, GOLGA6L1, LRP2BP, ARL17B, NUFIP2, MLIP, VPS13C, RP11-484L7.2, DNAH1, RP11-383G6.4, BCAN, APOC4, SKIC3, UBR5, FAM86B3P, FUT5, EXOC6, SMG1P3, RCOR1, ZC3H11A, RAB3GAP2, ZNF318, N4BP2L2,
PRLHR, RP1-308E4.1, CCDC144A, AGL, ACAD11, TSGA13, RSBN1L, RP11-208P4.1, EXOC8, ATAD2B, GALNT4, PAN2, RAB37, ZNF518A, RAPGEF6, SIMC1, CTD-2299E8.1, RP11-382B18.5, RP11-295H24.3, TACR2, SLC22A10, TFAM, CEP57L1, TMED8, INPP5B,
NIPBL, VPS13A, ABCC4, RPSAP74, UTRN, MED23, PTPRB, RP1-228H13.1, GPR26, STAG2, MIDEAS, RABIF, DEPDC5, RP11-462B18.1, OSGEPL1, ZNF106, GOLGA8M, TUBGCP3, MON2, NIFKP4, SLC25A35, GOLGA8R, ZNF660, SF3B1, SNCB,
POLR2M, INPP5D, AC092881.1, HECTD4, PRIM1, SLC22A5, ERLIN1, MED13L, TRPM7, UHRF2P1, HERC1, RP11-453N18.1, HOXA10, AP5M1, MYL12BP1, GFI1, PTK2B, GLO1, LATS1, VPS52, GOLGA8N, ZNF141, ADGRG5, TMEM43, FRYL,
HSP90AB7P, AC055876.1, H3C2, AC068044.1, PHF3, CBX3P2, RP11-632K20.7, C1QTNF9, NCOA2, AC159540.14, MYB, LCA5L, ANKRD28, ASH1L, S100P, RP11-701H24.9, TMEM161B, CD27, RP11-578F21.10, KIAA1143, CCDC144BP, IKZF3, CTSG, DNHD1, IRX3,
NPIPB6, AP000769.1, SP1, ZNF692, H2BC13, ACTG1P20, TASOR, RP11-162G10.1, SPOPL, TPP2, BOD1L2, RNF169, CCDC62, MKLN1, DCAF10, DOCK11, EPC1, HOXA9, ZBTB11, ESYT2, NBPF26, TMF1, DPP8, ARIH1, HOXA11
